microRNA set: NONMMUG025300
Species: Mus musculus
Database: miEAA, NPInter mature

microRNAs (5):
- mmu-miR-331-3p
- mmu-miR-326-3p
- mmu-miR-370-3p
- mmu-miR-10b-5p
- mmu-miR-10a-5p
